Compound: 96-69-5
Species: Homo sapiens
Database: DSigDB
Evidence: PubChem bioassay activity

Targets (10):
- CYP19A1 (cytochrome P450 family 19 subfamily A member 1): Potency 13.6576 uM
- MAPT (microtubule associated protein tau)
- PPARD (peroxisome proliferator activated receptor delta): Ratio Potency (uM) 32.0415 uM
- ESR1 (estrogen receptor 1): Potency 12.5893 uM
- AR (androgen receptor): Potency 24.287 uM
- NR1H4 (nuclear receptor subfamily 1 group H member 4): Potency 22.3872 uM
- PPARG (peroxisome proliferator activated receptor gamma): Potency 25.1189 uM; Potency 39.8107 uM
- HSPB1 (heat shock protein family B (small) member 1): Ratio Potency (uM) 33.295 uM
- KCNH2 (potassium voltage-gated channel subfamily H member 2): Potency 39.8107 uM
- TP53 (tumor protein p53): Potency 15.8489 uM
